MP:0002191 abnormal artery morphology
Mus musculus, Enrichr library MGI Mammalian Phenotype 2017

Set type: genes associated with a phenotype

Genes (32):
- Aldh1a2 (aldehyde dehydrogenase family 1, subfamily A2)
- Bmp4 (bone morphogenetic protein 4)
- Bmp5 (bone morphogenetic protein 5)
- Ccn1 (cellular communication network factor 1)
- Chrd (chordin)
- Dll4 (delta like canonical Notch ligand 4)
- Ece1 (endothelin converting enzyme 1)
- Ednra (endothelin receptor type A)
- Efemp2 (epidermal growth factor-containing fibulin-like extracellular matrix protein 2)
- Eln (elastin)
- Ghr (growth hormone receptor)
- Gpr180 (G protein-coupled receptor 180)
- Hmox1 (heme oxygenase 1)
- Kctd10 (potassium channel tetramerisation domain containing 10)
- Krit1 (KRIT1, ankyrin repeat containing)
- Mgp (matrix Gla protein)
- Mrtfb (myocardin related transcription factor B)
- Notch1 (notch 1)
- Notch3 (notch 3)
- Pam (peptidylglycine alpha-amidating monooxygenase)
- Pdgfb (platelet derived growth factor subunit B)
- Pitx1 (paired-like homeodomain transcription factor 1)
- Plxnd1 (plexin D1)
- Prrx1 (paired related homeobox 1)
- Ramp2 (receptor (calcitonin) activity modifying protein 2)
- Ripply3 (ripply transcriptional repressor 3)
- S1pr1 (sphingosine-1-phosphate receptor 1)
- Slc2a10 (solute carrier family 2 (facilitated glucose transporter), member 10)
- Stk39 (serine/threonine kinase 39)
- Timp3 (tissue inhibitor of metalloproteinase 3)
- Tlr4 (toll-like receptor 4)
- Vegfa (vascular endothelial growth factor A)
